Organism: Caenorhabditis elegans
Source: WormEnrichr library Phenotypes WormBase 2018
Set type: genes associated with a phenotype

Genes (67):
- ani-2 (Anillin-like protein 2)
- atm-1 (Serine/threonine-protein kinase ATM)
- brc-1 (Breast cancer type 1 susceptibility protein homolog;RING-type E3 ubiquitin transferase BRCA1)
- C25A1.16 (uncharacterized protein)
- cand-1 (Cullin-associated NEDD8-dissociated protein 1)
- ccf-1 (CCR4-NOT transcription complex subunit 7)
- ccnk-1 (Cyclin-like domain-containing protein)
- cep-1 (Transcription factor cep-1)
- dnj-22 (J domain-containing protein)
- drh-3 (Helicase ATP-binding domain-containing protein)
- eel-1 (HECT-type E3 ubiquitin transferase)
- emb-4 (AAA_12 domain-containing protein;DNA2/NAM7 helicase-like C-terminal domain-containing protein;Intron-binding protein aquarius)
- exos-3 (Exosome complex component RRP40)
- F16B4.5 (Heterogeneous nuclear ribonucleoprotein A1)
- F55F10.1 (Midasin;VWFA domain-containing protein)
- fath-1 (Fatty acid 2-hydroxylase)
- fcd-2 (FANCD2)
- garr-1 (putative H/ACA ribonucleoprotein complex subunit 1-like protein)
- gmpr-1 (GMP reductase)
- gsp-1 (Serine/threonine-protein phosphatase PP1-alpha)
- gtbp-1 (Ras GTPase-activating protein-binding protein gtbp-1)
- hpr-17 (uncharacterized protein)
- hrg-13 (Heme Responsive Gene)
- hus-1 (Checkpoint protein)
- ina-1 (Integrin alpha ina-1)
- ing-3 (Inhibitor of growth protein)
- isw-1 (Chromatin-remodeling complex ATPase chain isw-1)
- K07F5.14 (NUC153 domain-containing protein)
- K08F4.3 (Translocon-associated protein subunit beta)
- lem-3 (Ankyrin repeat and LEM domain-containing protein 1 homolog)
- lin-40 (DIOX_N domain-containing protein;ELM2 domain-containing protein)
- mrt-2 (Cell cycle checkpoint protein RAD1 homolog mrt-2)
- mus-101 (BRCT domain-containing protein)
- myo-3 (Myosin-3)
- nobh-1 (RNA-binding protein NOB1)
- nola-3 (Putative H/ACA ribonucleoprotein complex subunit 3)
- npp-15 (Nuclear pore complex protein 15)
- pcyt-1 (Putative choline-phosphate cytidylyltransferase;choline-phosphate cytidylyltransferase)
- penr-1 (HMG box domain-containing protein)
- popl-7 (Protein kish)
- rad-50 (DNA repair protein rad-50;Zinc-hook domain-containing protein)
- rad-51 (DNA repair protein RAD51 homolog)
- rcq-5 (ATP-dependent DNA helicase)
- rfc-1 (Replication factor C subunit 1)
- rpa-2 (Replication protein A C-terminal domain-containing protein)
- sams-2 (pseudo)
- sams-3 (putative S-adenosylmethionine synthase 3)
- scc-2 (Nipped-B-like protein scc-2)
- sex-1 (Steroid hormone receptor family member cnr14)
- sup-37 (C2H2-type domain-containing protein)
- syp-1 (uncharacterized protein)
- T02C12.4 (pseudo)
- tnt-2 (Troponin T)
- tsfm-1 (Elongation factor Ts, mitochondrial)
- ubh-2 (Ubiquitin carboxyl-terminal hydrolase)
- ubh-3 (Ubiquitin carboxyl-terminal hydrolase)
- ulp-4 (Ubiquitin-like protease 4)
- vps-37 (VPS37 C-terminal domain-containing protein)
- W05H12.1 (Activin_recp domain-containing protein)
- wrn-1 (ATP-dependent helicase wrn-1)
- wwp-1 (E3 ubiquitin-protein ligase wwp-1)
- xpo-3 (Exportin-T)
- Y111B2A.12 (WD_REPEATS_REGION domain-containing protein)
- Y40B1B.7 (Coiled-coil domain-containing protein 86)
- Y48A6B.3 (Putative H/ACA ribonucleoprotein complex subunit 2-like protein)
- Y62E10A.24 (Ribonuclease P protein subunit p20)
- znf-593 (Zinc finger protein 593 homolog)

Gene set: organism hypersensitive ionizing radiation WBPhenotype:0000711
